Organism: Danio rerio
Source: Alliance of Genome Resources disease annotations
Evidence codes: IEA electronic annotation

Associated genes (2):
- abhd4 (abhydrolase domain containing 4, N-acyl phospholipase B): implicated via orthology, IEA based on ICT1 (Sce), abhd-5.2 (Cel)
- pnpla3 (patatin-like phospholipase domain containing 3): implicated via orthology, IEA based on atgl-1 (Cel)

Disease: Chanarin-Dorfman syndrome
A lipid storage disease that is characterized by accumulation of triglycerides in the cytoplasm of leukocytes, muscle, liver, fibroblasts, and other tissues.
Identifier: DOID:0050729
Synonyms: ABHD5-RELATED CONDITION; CDS; Chanarin-Dorfman disease; DCS; ichthyosiform erythroderma with leukocyte vacuolation; ichthyotic neutral lipid storage disease
Parent terms: is a autosomal recessive congenital ichthyosis; is a muscular disease; is a lipid storage disease
